# negative regulation of calcium import into the mitochondrion

Organism: Drosophila melanogaster
Source: Gene Ontology annotations
Aspect: biological process
Evidence codes: IMP mutant phenotype

Any process that stops, prevents or reduces the frequency, rate or extent of calcium ion import into the mitochondrion.

Genes annotated directly (1):
- porin (porin): involved in, IMP PMID:32047033

Identifier: GO:0110099
Parent terms: is a regulation of calcium import into the mitochondrion; is a negative regulation of calcium ion transmembrane transport
Regulates: negatively regulates calcium import into the mitochondrion
